Disease: low tension glaucoma
Species: Rattus norvegicus
Database: Rat Genome Database disease ontology annotations
Description: An open-angle glaucoma characterized by increased intrinsic resistance to aqueous outflow without known secondary causes, an anatomically narrow anterior chamber angle, or elevated intraocular pressure compared to the average population. Normal tension glaucoma has symptom progressive decreased vision and progressive loss of peripheral vision.
Identifier: DOID:13544
Synonyms: low tension glaucomas
Parent terms: is a open-angle glaucoma; is a optic nerve disease
Evidence codes: IDA direct assay; ISO sequence orthology; ISS sequence or structural similarity

Genes annotated directly (15):
- Myoc (myocilin): susceptibility, ISO PMID:16148883
- Edn1 (endothelin 1): ISO PMID:21946544
- Crp (C-reactive protein): ISO PMID:16148587
- Tnf (tumor necrosis factor): ISO PMID:15557444
- Tlr4 (toll-like receptor 4): susceptibility, ISO PMID:22831837
- Sod1 (superoxide dismutase 1): ISO PMID:21421868; ISS from MouseDO
- Hspd1 (heat shock protein family D (Hsp60) member 1): IDA PMID:20858111
- Tp53 (tumor protein p53): susceptibility, ISO PMID:20357201
- Apoe (apolipoprotein E): susceptibility, ISO PMID:16778644
- Optn (optineurin): ISS from MouseDO | susceptibility, ISO PMID:15226658; ISO PMID:15557444; ISO PMID:16148883
- Slc1a3 (solute carrier family 1 member 3): ISS from MouseDO
- Adrb1 (adrenoceptor beta 1): susceptibility, ISO PMID:16785856
- Slc1a1 (solute carrier family 1 member 1): ISO from CTD PMID:28703795; ISS from MouseDO
- Cav2 (caveolin 2): susceptibility, ISO PMID:23743525
- Bdnf (brain-derived neurotrophic factor): ISO PMID:19861219

Shown not to apply (3):
- Cav1 (caveolin 1): no association, ISO PMID:23743525
- Crp : no association, ISO PMID:22966842
- Tlr4 : no association, ISO PMID:21921986
